Relations of Homo sapiens SERPIND1 in curated interaction databases, through Pathway Commons

SERPIND1 interacts with AGPAT1 (BioGRID) [PMID 33961781]; ALB (HPRD) [PMID 15174051]; APOA1 (HPRD) [PMID 15174051]; APP (BioGRID) [PMID 21244100, 21832049]; CFTR (IntAct/BioGRID) [PMID 17110338, 35156780]; CTSG (HPRD) [PMID 2318847]; CTSL (HPRD) [PMID 15174051]; DCAF4 (BioGRID) [PMID 30945288]; ELANE (HPRD) [PMID 2318847]; F2 (BIND/BioGRID/HPRD) [PMID 2760054, 11796824, 12169660]; FGF4 (BioGRID) [PMID 33961781]; FN1 (HPRD) [PMID 15174051]; HMGCS1 (BioGRID) [PMID 19953087]; HNF4A (BIND) [PMID 14988562]; IGHA1 (IntAct) [PMID 15174051]; IGHG1 (IntAct/HPRD) [PMID 15174051]; IGKC (HPRD) [PMID 15174051]; KLK10 (BioGRID) [PMID 33961781]; KRT72 (HPRD) [PMID 15174051]; PHF11 (BioGRID) [PMID 33961781]; RHBDD1 (BioGRID) [PMID 33961781]; RYR1 (HPRD) [PMID 15174051]; SETX (HPRD) [PMID 15174051]; TF (IntAct/HPRD) [PMID 15174051]; TTR (HPRD) [PMID 15174051].
SERPIND1 interacts with UBE2U (BioGRID) [PMID 33961781]; UPF1 (HPRD) [PMID 15174051]; VAT1L (IntAct/BioGRID) [PMID 28514442, 33961781]; VTN (HPRD) [PMID 11796824].
SERPIND1 is in a complex with ASH2L (CORUM) [PMID 15199122]; HCFC1 (CORUM) [PMID 15199122]; KMT2A (CORUM) [PMID 15199122]; MEN1 (CORUM) [PMID 15199122]; RBBP5 (CORUM) [PMID 15199122]; WDR5 (CORUM) [PMID 15199122].